GO term: seminiferous tubule development
Species: Canis lupus familiaris
Database: Gene Ontology annotations
Description: The reproductive developmental process whose specific outcome is the progression of the seminiferous tubule over time, from its formation to the mature structure. Seminiferous tubules are ducts located in the testicles, and are the specific location of meiosis, and the subsequent creation of gametes, namely spermatozoa.
Identifier: GO:0072520
Parent terms: is a tube development; is a reproductive structure development; is a animal gross anatomical part developmental process; part of male gonad development
Aspect: biological process
Evidence codes: IEA electronic annotation

Genes annotated directly (1):
- ING2 (inhibitor of growth family member 2): involved in, IEA
